Gene list: srf
Organism: Homo sapiens
Source: Harmonizome dataset GeneRIF Biological Term Annotations
Set type: biological term
Association: gene-biological term associations from literature-supported statements describing functions of genes
Measurement: association by literature curation
Sequence Read file forma is a generic format for DNA sequence data capable of storing data generated by any DNA sequencing technology. (Experimental Factor Ontology, EFO_0004154)

Genes (46):
- NFATC2 (nuclear factor of activated T cells 2)
- THBS1 (thrombospondin 1)
- MYOCD (myocardin)
- CTNNB1 (catenin beta 1)
- TP53 (tumor protein p53)
- EGR1 (early growth response 1)
- MIR145 (microRNA 145)
- GRB2 (growth factor receptor bound protein 2)
- CCN1 (cellular communication network factor 1)
- FXN (frataxin)
- COL1A2 (collagen type I alpha 2 chain)
- ELK1 (ETS transcription factor ELK1)
- CDH1 (cadherin 1)
- FHL2 (four and a half LIM domains 2)
- MEF2A (myocyte enhancer factor 2A)
- ZNF425 (zinc finger protein 425)
- PDLIM7 (PDZ and LIM domain 7)
- MIR483 (microRNA 483)
- SRF (serum response factor)
- E2F1 (E2F transcription factor 1)
- SP1 (Sp1 transcription factor)
- RHOA (ras homolog family member A)
- BIRC5 (baculoviral IAP repeat containing 5)
- CDK16 (cyclin dependent kinase 16)
- HHEX (hematopoietically expressed homeobox)
- TEAD1 (TEA domain transcription factor 1)
- RNASEL (ribonuclease L)
- GNA13 (G protein subunit alpha 13)
- BAX (BCL2 associated X, apoptosis regulator)
- TFAP2A (transcription factor AP-2 alpha)
- MIR143 (microRNA 143)
- SUMO1 (small ubiquitin like modifier 1)
- VIL1 (villin 1)
- MRTFB (myocardin related transcription factor B)
- CREB1 (cAMP responsive element binding protein 1)
- EDN1 (endothelin 1)
- HEY2 (hes related family bHLH transcription factor with YRPW motif 2)
- SRFBP1 (serum response factor binding protein 1)
- MRTFA (myocardin related transcription factor A)
- VEGFA (vascular endothelial growth factor A)
- JAG1 (jagged canonical Notch ligand 1)
- NFKB1 (nuclear factor kappa B subunit 1)
- NKX3-1 (NK3 homeobox 1)
- MAPK14 (mitogen-activated protein kinase 14)
- AR (androgen receptor)
- MDM2 (MDM2 proto-oncogene)
